mitochondrial fission (GO:0000266)
Mus musculus, miEAA, GO Annotations indirect mature

microRNAs (59):
- mmu-miR-10a-5p
- mmu-miR-10b-5p
- mmu-miR-1195
- mmu-miR-129-5p
- mmu-miR-133a-3p
- mmu-miR-136-5p
- mmu-miR-139-5p
- mmu-miR-149-5p
- mmu-miR-155-5p
- mmu-miR-15a-5p
- mmu-miR-17-5p
- mmu-miR-1903
- mmu-miR-1946a
- mmu-miR-1970
- mmu-miR-199a-5p
- mmu-miR-1a-3p
- mmu-miR-1b-5p
- mmu-miR-210-3p
- mmu-miR-223-3p
- mmu-miR-26a-5p
- mmu-miR-297b-3p
- mmu-miR-298-5p
- mmu-miR-301b-3p
- mmu-miR-3057-5p
- mmu-miR-3079-5p
- mmu-miR-3082-5p
- mmu-miR-3089-5p
- mmu-miR-30e-5p
- mmu-miR-324-3p
- mmu-miR-329-3p
- mmu-miR-345-5p
- mmu-miR-34b-5p
- mmu-miR-362-3p
- mmu-miR-362-5p
- mmu-miR-375-3p
- mmu-miR-451a
- mmu-miR-466a-3p
- mmu-miR-466b-3p
- mmu-miR-466c-3p
- mmu-miR-466d-3p
- mmu-miR-466e-3p
- mmu-miR-466f-3p
- mmu-miR-466i-3p
- mmu-miR-466m-3p
- mmu-miR-466o-3p
- mmu-miR-466p-3p
- mmu-miR-467f
- mmu-miR-467g
- mmu-miR-5098
- mmu-miR-5135
- mmu-miR-546
- mmu-miR-599
- mmu-miR-665-3p
- mmu-miR-669f-3p
- mmu-miR-706
- mmu-miR-709
- mmu-miR-759
- mmu-miR-804
- mmu-miR-876-5p
